# histone H3T3 kinase activity

Organism: Dictyostelium discoideum
Source: Gene Ontology annotations
Aspect: molecular function
Evidence codes: IBA biological aspect of ancestor

Catalysis of the reaction: histone H3-threonine (position 3) + ATP = histone H3-phosphothreonine (position 3) + ADP. This reaction is the addition of a phosphate group to the threonine residue at position 3 of histone H3.

Genes annotated directly (1):
- DDB_G0286465 (hypothetical protein): enables, IBA

Identifier: GO:0072354
Synonyms: histone H3-T3 kinase activity; histone kinase activity (H3-T3 specific); histone threonine kinase activity (H3-T3 specific); histone-threonine kinase activity (H3-T3 specific)
Parent terms: is a protein serine/threonine kinase activity; is a histone H3 kinase activity
